response to lipopolysaccharide
Drosophila melanogaster, Gene Ontology annotations

Any process that results in a change in state or activity of an organism (in terms of movement, secretion, enzyme production, gene expression, etc.) as a result of a lipopolysaccharide stimulus; lipopolysaccharide is a major component of the cell wall of gram-negative bacteria.

Identifier: GO:0032496
Synonyms: response to LPS
Parent terms: is a response to molecule of bacterial origin; is a response to lipid; is a response to oxygen-containing compound
Child terms with annotated genes: cellular response to lipopolysaccharide (5)
Aspect: biological process
Evidence codes: IBA biological aspect of ancestor; IMP mutant phenotype

Genes annotated directly (2):
- MED16 (Mediator complex subunit 16): involved in, IMP PMID:15297616
- Nos (Nitric oxide synthase): involved in, IBA

Further genes annotated to more specific terms (5):
- Traf6 (TNF-receptor-associated factor 6)
- pll (pelle)
- Stat92E (Signal-transducer and activator of transcription protein at 92E)
- tub (tube)
- Tak1 (TGF-beta activated kinase 1)
